cytochrome P450 oxidoreductase deficiency
Caenorhabditis elegans, Alliance of Genome Resources disease annotations

A steroid inherited metabolic disorder that is characterized by combined deficiency of P450C17 and P450C21 and accumulation of steroid metabolites and that has material basis in homozygous or compound heterozygous mutations in the POR gene, which encodes cytochrome p450 oxidoreductase, on chromosome 7q11.2.

Identifier: DOID:0080925
Synonyms: congenital adrenal hyperplasia due to cytochrome P450 oxidoreductase deficiency; disordered steroidogenesis due to cytochrome P450 oxidoreductase deficiency; DISORDERED STEROIDOGENESIS DUE TO POR DEFICIENCY
Parent terms: is a autosomal recessive disease; is a steroid inherited metabolic disorder
Evidence codes: IEA electronic annotation

Associated genes (1):
- emb-8 (NADPH--cytochrome P450 reductase): implicated via orthology, IEA based on POR (Hsa)
